Organism: Arabidopsis thaliana
Source: AGRIS AtRegNet (part 4 of 4)

DAP-seq targets, PMID 27203113, continued:
AT5G29577, AT1G20130, G3Pp1, BI1, HCF173, EMB2744, CYP71A27, AT5G37900, AT2G40130, RCK, AT5G47090, GATA27, MYB119, FMO GS-OX1, AT4G25800, MEE27, AT5G19090, CDKC;1, ARV2, AT4G01090, J3, MYB26, AT4G11970, AR192, FLA7,
AT5G38390, AT1G27050, AT2G43200, AT5G18090, ACOS5, AT3G61920, RR17, AT5G38900, AT1G71940, AT3G24210, FAB1B, AT5G15948, AT1G80831, NRPB12, ARR9, AT5G67390, AT1G72410, AT2G32500, AT1G19540, AT1G09870, PMI1, DIN10, AT3G10320, AT3G01570, AT3G42320,
AT1G51538, AT1G64320, AT4G17660, ABCG1, AT4G26210, LBD27, CHX6B, AT2G45620, bHLH38, AT1G22900, AT4G25300, AT5G18490, AT3G43750, AT2G05430, RABG1, AT4G11745, DML3, AT1G18960, AT2G37290, AT3G45510, RWA1, RPM1, CID3, AT5G24940, EDD1,
AT5G15570, NIMIN1, UGT85A7, AT1G72430, AT2G14090, UMAMIT16-psi, AT5G44380, GSTU5, AT1G32172, EMB2730, RH8, EXPA9, OTP85, AT2G33680, AtHB23, AT4G24420, LTP12, WAG2, AT1G43600, MIR172d, AT3G43200, MYB52, AT1G19415, CHX25, OZF2,
AT4G11400, AT4G08596, AT5G28641, AT1G27270, OST1, AT5G04700, AT3G01590, EML1, AT4G26170, AT5G10960, VIM1, AT5G46490, AT3G50835, AT4G29700, AT1G42700, CESA5, AT3G53640, ARF10, AT5G28523, AT5G26150, AT1G31319, AT4G27790, RPP13, ADF9, AT2G16668,
AT2G34355, AT2G06950, AT2G06980, KT1, AT5G06634, AT1G55210, PUCHI, ETG1, AT3G21590, NADP-ME4, AGL97, AXS2, AtS40-3, AT5G54560, Tic20-IV, AT1G49840, NSH4, AT1G04500, AT1G05220, AT3G50640, AT2G23321, PDH-E1 ALPHA, BRXL4, AT1G35570, ABCE2,
AT1G06020, AT4G15590, AT3G62650, AT3G08610, AT5G16200, AT3G06470, AT5G18450, AT3G03726, RLP33, RALFL32, RPS17, AT1G16290, AT4G35380, AT5G53710, AT1G77340, GLR3.3, CYP81D4, AT5G48730, SBT1.3, AT2G45406, TGA9, AT2G16895, RABC2A, AT5G56990, AT5G59613,
Hrd1A, AT5G06685, AT5G32600, AT2G15120, iPGAM2, AT1G63550, AT3G56480, AT5G04520, AT3G46183, AT3G62380, AT4G16267, PDE345, AGL23, AT1G31990, AT3G23460, AT5G52940, AT3G25600, AT2G27770, IDA, AT2G13700, AT4G16935, PAPS3, AT5G09960, AT4G16640, GH9B18,
ERL2, AT1G61370, AT2G35420, ENODL9, AT4G12790, AT3G28770, PUM23, SDG21, AT2G29770, STH, MVD1, CLE4, AGP19, AT2G14835, AT5G36210, AT1G30080, ROPGEF13, AME3, RHS14, AT1G36220, GSNAP, AT5G01140, MORF4, AT4G23000, AT1G77670,
AT2G05060, PAP17, AT3G25960, ST4B, AT1G21529, RLP49, AT2G35945, AT1G23170, GUT2, AT1G50870, RALFL24, AT3G49305, AT2G39410, AT3G02125, STP2, SDD1, SPA4, CID9, MPK7, AT2G26390, AT2G41945, AT1G24320, SKOR, AT4G14280, AT4G08967,
ARR7, AT4G31000, SADHU7-1, AT1G27490, CYP79A3P, ERH3, AT2G44970, AT2G27610, AT1G52110, KMS1, AT3G19615, AT1G51080, VOZ1, ARI9, AT5G15680, OBP4, PnsB5, AT5G57815, AT1G78620, AT5G10620, AT5G25520, AT5G58000, ACR11, AT1G12870, AT2G15760,
AT3G25572, AT3G63510, SVB, IDD2, AT5G13720, AT5G44360, AT2G40980, AT1G64385, AT1G43610, AT1G01390, AT1G66110, AT2G28280, AT3G18720, SERAT2;2, AT5G05280, AT1G55680, AT1G32920, AT2G28150, ALF5, AT2G38680, AT2G38970, LCR66, AT5G19440, PnsB2, AT2G30830,
AT3G15604, RPT2a, CKA2, SYP52, CYP71B18, AT2G19060, AT5G16250, AT2G34530, LQY1, AT3G44960, CAN, SYN1, AT2G11950, AT3G47050, BAN, CYP78A9, AT5G53680, AT3G59330, AT1G11070, AT1G32580, RLP53, PAL3, AT5G61710, AT5G42690, ST2A,
AT3G27965, ABCE3, AT2G27720, AT4G33920, PYR6, AT1G67390, AT2G29010, CYP71B10, AT4G35360, AT4G22120, AT3G24230, AT4G09440, AT5G66607, SRS7, AT2G05635, STP9, AT1G62510, AZG2, GATL7, AT2G41820, AT2G10430, AT1G67855, AT3G53100, AT1G29580, CYP714A2,
CYP96A13, MYA1, AT1G74750, AT3G04650, AT1G01440, AT2G38365, MIR164c, AT4G11950, emb2386, AT5G05350, AT2G27775, AT1G05540, MYB17, AT5G55650, PIN8, AT5G45605, IQD26, AT4G30410, AT3G01430, TPS21, LINC1, CDR1, AT1G21740, FXG1, AT5G47229,
AT3G29615, bZIP4, AT5G61110, ERD6, GSO1, AT4G28330, AT2G43860, AT3G01350, AT5G62865, KUP5, ABCB11, UMAMIT30, AT4G23740, AT5G24390, AT5G28237, GolS1, AT3G04660, AT3G61947, AT2G47850, AT5G09850, AT2G31862, DML1, AT1G62680, QWRF4, AT4G35150,
AT4G00320, AT2G25409, CRD1, ALPHA DOX2, AT4G24440, AT4G11910, AT1G11160, AT2G37750, LOG1, AT3G56275, AT1G77570, GulLO6, AT5G66790, LAF1, AT1G11990, UPI, ATOEP16-2, XTR6, AT1G60750, AT4G08640, AT5G65130, AT4G10190, NRPA2, LOG7, PLDEPSILON,
AT1G79130, AT5G15300, AT3G27340, AT2G15440, AT2G45750, AT2G34020, NF-YA7, AT1G29465, AT4G28140, PGSIP4, MUG7, TOC33, AT1G66420, FEZ, AT5G32925, AT2G40085, SPHK2, AT5G32112, AT3G60972, AT3G33006, AT2G29870, MYB81, APRR4, AT2G03955, AT1G48230,
ATSYTF, SGR2, AT3G18845, AT5G35736, AT3G18120, AT1G49350, AT3G44700, PLIM2a, LrgB, AT3G42390, AT1G29380, GLR3.6, AT5G42050, ROC1, AtPOT1a, AT1G35830, AT4G30993, AT3G14855, 4CL5, AT5G22810, AT2G15695, HSD2, AT5G58784, WNK2, CRP4,
AT1G30820, AT4G31030, AT1G63170, ALG3, AT5G24080, BME3, TED7, AT1G47530, AT5G35756, ARL2, GSTU23, AT2G12340, AT5G51110, AT1G36078, AT5G04690, AT2G05950, ProT3, PRK5, AT1G10385, AT1G09660, BNQ2, AT5G62627, AT5G39080, AT1G27060, CUL1,
PEN2, AT3G44510, FAR1, CDS5, AT3G08780, AT5G62280, AT2G10440, AT3G46170, AT4G18090, ELIP1, COR27, AT4G29310, AT5G35608, AT5G02370, PUP10, AT5G66675, AT5G14210, AT5G06740, RALFL16, MYB29, EMB2771, CYP71B16, AT5G10880, EDA18, AT5G24430,
AT1G47340, HTA7, AT5G12410, AT5G39990, AT1G26640, AT4G01260, AT1G52780, GSTU20, AT3G05270, NCED4, EXPA12, LOH1, AT5G41109, LECRKA4.2, AT1G50470, BCS1, AT5G13230, STY1, AT3G11580, AT5G27010, AFO, UMAMIT25, NAC069, AT5G28545, AAO2,
CRR28, NEK6, AT5G06270, BFT, PTR1, LRX1, AT4G26055, AT5G11930, AT1G17540, KT2/3, DSK2, RLP50, AT4G27840, CFM3A, AT5G44970, SMC2, AT4G21260, AT4G13505, AT3G05340, ELF5, AT5G38240, AT5G13780, AT5G36160, PMAT2, UXS3,
TUB8, AT2G34270, AT4G28000, AT1G52560, CSLG3, AT4G31615, AT1G20030, AT5G46460, AT1G16760, CHL-CPN10, AT1G48195, AT1G72480, AT3G09950, PHT3;2, GALT1, ATL1F, AT5G66660, AT4G37705, AT3G02300, AT1G62290, CLE16, AT1G78230, TIFY7, AT3G52210, CYP86C2,
PDF2, AT5G26130, AT4G14819, NRP1, SCRL23, AT5G17580, GRH1, AT3G49030, AT5G14890, AT3G46730, AT5G28622, LHCA3, AFB5, AT1G10640, TRX5, AT3G43675, AT1G62820, GAPA-2, AT5G39060, EXO70H3, OFP7, NPQ4, PRXCB, RMF, AT2G19870,
AT4G29690, CYC1BAT, HINT4, CBL9, SBPASE, AT5G60680, AT4G08056, AT5G03310, CYP96A15, AT1G55050, SKIP1, AT2G25120, AT2G33180, AT5G64010, AT4G34215, D2HGDH, CRK14, PRX52, EMB1290, AT5G49760, AT3G18291, UGT71C1, SHOT1, U6-29, AT5G37200,
TT5, U3D, AT2G04063, AT2G16960, AT5G24205, LLG1, AT3G04050, AT3G44810, AT4G15520, AT1G18130, ACR8, AT1G10610, AT1G16705, TRXF2, AT4G38950, AT4G22592, UBP18, AT1G66780, CW7, AT5G11410, AT2G33850, AT5G16280, AT1G53930, AT4G33467, AT5G05420,
KCS18, AT1G56553, AT2G14980, AT3G06440, MIR858a, ABCC12, AT1G28685, WPP3, AT1G23790, LZF1, AT1G55700, AT2G26030, RPN8A, AT3G57420, AT4G33850, AT2G20270, NPY4, VIIIB, AT3G09162, AT1G77310, PAP28, AT1G20250, AT1G29570, AT4G32080, AT5G37540,
CRT1, DEG5, AT3G60710, AT5G49410, MSL4, AT5G65850, AT3G22133, AT5G34460, ABCB13, AT5G18910, ALA3, LAC16, AT3G23480, AT5G06470, AT1G71280, AT3G29630, NAC073, AL7, GBF3, AT5G33432, AT4G08160, AT1G08125, HKL3, AT5G16880, AT2G44580,
AT2G41360, AT1G32930, GGPS2, AT3G58877, AT3G03510, MEF21, AT5G08360, AT3G46340, WNK9, AT1G66830, SULA, AT4G08657, BZIP25, XIJ, AT2G26680, AT3G19940, AT3G42350, TPPI, PIP1;5, MYB72, AT3G26250, RTFL9, AT3G44713, KP1, AT2G38950,
AT4G11393, AT4G12370, AT1G63540, AT2G19385, GSO2, AT4G16810, AT3G27540, RALFL5, AT1G26170, AT2G20625, RTFL16, AT3G13228, MPK1, EDA36, AT1G32970, AT1G23410, AT1G78520, DUF2, EMB3006, AT2G05330, DIS1, AT5G56520, AT2G43890, RPL23AA, AT1G20270,
PKS2, AT5G17350, AT1G02650, AT4G33230, AT5G43560, AT5G12060, FUR1, AT1G33250, ABO5, BGLU29, AT2G19210, AT2G10120, AT4G08093, AT4G24110, ACR3, ARO1, ILR2, AT4G36420, SAUR19, AT2G27580, AT5G49280, RSZ22, HA8, AT5G52690, AT2G32320,
AT5G28053, AT4G25400, AT1G53640, SDR2, AT3G27327, TBL33, KPL, AT5G28692, DDL, IMPA-8, AT4G37510, MYR1, AT2G06840, AT4G07740, DAW1, AT4G07460, AT5G41490, SNL2, RLP23, AT5G58810, AT2G18570, AT3G01850, SNRK2.3, emb1997, AT4G02630,
AT1G50070, PEX11C, AT1G02020, AT5G15560, AT1G69190, AT4G11570, SBT4.13, AT1G19115, AT3G13040, AT3G57570, AT5G48650, CSLB04, AT5G39870, AT1G66660, AT3G23420, AT4G01740, AT4G08910, CCD7, XRN2, AT3G53400, PUB18, AT1G13380, AT4G31240, AT1G32470, AT3G49310,
GPCR, GLDP1, AT1G06135, AMR1, AT5G03810, GRP4, AT3G57965, AT3G05260, AT1G61880, AT1G60720, AT5G04030, AT1G76110, AT3G05390, FAR4, CLE40, XIH, CIPK22, AT2G18140, AT4G39110, AT1G24220, AAP3, AT4G21215, AT1G80530, ACT12, ARPC1A,
AT2G38260, AT4G30650, pde194, AT3G47630, AT1G77930, AT2G34670, AT5G47190, AT5G16360, ENDO5, UPL5, CYP96A5, AT5G22310, AT1G75730, AHL18, FRO3, BGLU41, PHE1, PDF1.2c, AT1G68845, AT4G33860, HSFA9, EC1.3, AT2G40815, AT1G26850, PDF1.5,
AT1G23280, PFA-DSP3, HSF4, CHX16, AT2G37660, AT1G43030, AT4G35025, AT2G28750, AT5G35413, AT2G02170, WHY1, CAF1a, AT3G05620, AT5G60090, NRPD1A, CLPP4, MIR863, AT4G10500, AT3G53810, AT3G30805, ABCB21, AT4G26230, AT4G03816, AT1G53380, AT2G41380,
AT2G41415, AT2G40560, AT1G29080, AT5G35720, CSLD6, BEN1, AT2G32280, RALF1, ATTPPA, AT3G55710, AT1G58561, AT5G27410, AT5G57130, AT5G04980, POK2, LUT2, AT2G28400, SPT1, LBO1, AT5G43175, UGT71C3, AGC1.7, AT5G55510, AT3G44060, AT5G51740,
AT1G02575, AT1G30845, AT5G22920, FAP1, TBL19, GSTU21, AT3G01750, MEE20, AT2G32350, AT1G33700, SCPL43, AT5G01760, FBD1, AT3G47020, AT2G13706, CYP86C4, AT1G27710, SHA1, TTG1, AT3G04470, AT1G66210, AT5G32470, PHYA, GA1, OXS2,
AT5G32630, AT2G45460, AT1G55525, AT1G03580, BGLU5, IOS1, AT1G04890, CPK17, AT4G26880, UMAMIT8, AT1G73760, HIR2, CYP71B25, GPAT8, AT4G28890, AT5G40590, AT4G01460, HIR1, AT5G03858, AT3G50280, AT1G14220, RPD1, AT3G49060, AT1G13240, AT2G25565,
AT4G02880, AT1G11940, AT5G61260, AT5G42410, AT3G15570, AT2G16300, AT4G03876, GH9B11, AT1G09300, HSFA3, ChiC, AT5G42591, AT1G43580, AT2G06770, AT3G13940, AT4G27595, AT4G24973, ECHIA, AT4G28480, AT3G51760, AT2G44430, AT5G25340, AT1G10400, AT3G30580, AT3G25485,
AT4G14650, AT5G24180, AT5G38130, AT3G59160, RLK, BBX10, AT5G19500, AT5G18950, AT3G10430, AT5G61560, RGE1, AT5G56560, AT5G42430, AT5G58820, AT4G03200, AT3G05130, AT1G33925, AT5G26673, AT5G10530, AT4G15740, ALDH2C4, AT3G52460, G3Pp2, AT3G01015, ESK1,
AT5G35735, AT3G45120, CYCA3;3, AT1G07050, AT3G46690, TGA6, AT2G44830, scpl28, SYD, AT3G51130, AT2G25380, AT3G19480, AT1G30670, SIG4, AT4G13266, AT1G10810, AT5G19221, AT1G59675, AT2G36690, AT2G47560, AT1G54095, AT4G09120, HCA2, SMC3, AT2G04110,
AT3G32050, AT2G44735, AT3G51230, MBD3, WRI1, PRA8, AT4G13265, BUD2, AT4G34560, AT5G23955, AT1G19340, BASL, AT1G23700, AT5G61990, AT3G28370, AT4G36430, ERD1, PAP7, PSAT, AT1G53370, AT5G28870, AT3G25510, AT1G24212, AT3G09550, AT2G34380,
AT4G24015, AT2G42900, AT5G27845, AT3G28540, RHD4, AT3G12850, AT4G08025, AT4G06619, AT4G09630, AT4G04405, RGXT3, AT2G45730, AT4G29450, AT4G18630, BGLU2, CRF11, AT2G11280, AT5G59240, AT5G61280, AT2G04070, AT3G54100, AT4G36808, AT2G19880, AT3G59350, AT1G61660,
AT2G13175, IRX12, AT3G03880, AT2G42710, HA6, AT5G25420, CIP1, AT5G51170, GEA6, NAC085, AT1G14890, AT1G01320, AT1G05770, PUM17, CHX6A, IMPA-1, PSAE-1, AT4G14310, AT5G57960, AT3G56760, JP630, AT2G16380, AT1G77830, ABCA7, AT5G35073,
AT1G61860, AT4G10660, AT5G10110, AT4G39020, AT5G20220, AT1G41760, AT1G23250, AT5G01020, DCL3, AT2G46494, AT4G03285, CPL1, AT5G02520, AT1G22230, AT2G36440, AT5G57040, AT5G24840, AT3G15940, AT5G54148, AT5G38020, AT3G10910, SWEET3, PUP2, AT1G53200, AT5G03880,
AT5G56460, AT4G24840, AT3G15870, AT1G12855, ABCG29, GlcNAc1pUT1, RRP41, AT2G16230, LON1, XPB2, RABE1e, AT2G40711, RBCS1A, AT3G33163, NSH3, AT5G15480, SAL2, AT5G17080, CB5-C, AT5G62820, AT5G19580, KCO2, WRKY17, AT3G48209, UGT84A4,
ARPC1B, AT3G10290, AT2G01031, AT3G13404, AT1G66820, SEH, GORK, FD1, AT1G35420, RAN1, LCV3, AT5G53010, MIR399c, AT3G12440, AT1G30680, TAPX, PSAH2, AT1G28590, AT1G35780, AT1G02990, AT1G63480, MES6, AT1G47578, AT3G23750, PP2CG1,
AT5G54400, AT5G53920, AT4G10200, AT1G56242, AT5G43745, AT1G78530, GATL3, AT1G44020, AT4G20200, TH1, RPL34, NIG, AT1G55450, AT5G28880, SGR9, PTB2, LPR2, MIR156h, MS2, AT2G19200, AT2G04250, AT2G02650, TFIIS, XIP1, ABCD1,
KCS2, AT2G22360, AT4G10613, AT1G13230, AT5G10160, ABCG15, AT3G18900, TPPH, CYP71B34, AT5G37175, CLE1, AT2G46060, YUC11, PYR1, AT4G30770, AT4G08800, AT4G06750, TDX, WOX10, AT2G28315, ZDS, AT3G45330, AT2G42350, U3B, AT3G05345,
AT5G38570, AT1G62420, AT3G23360, AT2G43180, AT4G19045, AT3G22340, RBK1, AT2G05580, AT5G56060, BZIP24, G4, AT1G07210, FAF1, AT3G21330, AT4G10955, AT5G28525, AT1G29160, ATXR6, YKT61, PHOT1, ATBETAFRUCT4, TIM17-2, AT4G22485, AT5G13181, AT5G43520,
HST, RALFL19, AT5G06570, AAP1, EDA25, AGP2, AT5G52820, AT1G32880, IPK1, AT1G77480, AT5G54010, AT2G24945, AT1G52770, AT3G51250, AT1G06750, PBRP, ASP4, FLD, AT3G59830, SCPL32, AT5G55040, EMB1923, AT1G69480, AT1G08890, AT2G39240,
AT4G33830, AT1G08280, AT1G19835, AT5G57720, ETT, AT1G52360, AT3G10540, AT3G19002, SUS4, GH9C2, AT3G58430, AT1G69890, CEJ1, AT5G12220, SYTD, AT1G29025, EPR1, ECT11, AT2G25330, AT3G55720, PYRD, AT1G68440, AT2G36355, GATA4, OFP2,
AT5G41060, AT1G65170, CHAT, AT1G53440, AT4G17670, PUP5, AGL18, AT1G64185, NF-YB12, AT2G41451, AT1G62170, AT3G27630, AT5G07800, FAR7, AT1G11380, AT5G44040, AT3G27030, AT1G54220, AT1G29740, AT4G07932, AT1G62190, AT1G56710, CYP38, RR18, SWEET8,
AT1G30750, YUC1, AT2G11140, GLTP3, COL9, CERK1, AT1G77260, PMT2, MAB1, SAUR24, GALS3, AT4G38860, AT2G02770, AT5G52965, AT5G62780, AT2G24340, WRKY6, AT5G27900, AT4G10510, AT1G21630, AT2G25920, AT5G07135, AT1G76250, AT4G05430, ACD1-LIKE,
AT5G45840, AT1G64270, COL1, AtCDC48C, AT2G28780, LCR49, AT5G14610, AT3G50190, AT1G69400, AT4G04423, AT2G34910, CAM3, AT4G08750, ARI10, CYP81D5, NTL8, AT3G05900, CYP78A6, AT4G17260, TRS120, ARP6, AT3G11773, AT5G14700, AT3G59000, AT4G03935,
AT3G24360, AT1G08610, AT5G40690, AT5G01480, AT4G22545, AT5G47030, IKU2, AT5G30584, AT2G20515, AT1G29430, CYP707A4, AT3G28560, AT4G13990, AT5G27043, NAR1, NAC042, AT3G59780, AT4G28780, AT2G28790, AT5G03890, CRK38, CYP702A3, AT1G50040, GA2OX4, AT3G21620,
SPL4, ROPGEF2, SIP4, NAC041, AT2G23440, AT3G09020, AT2G39040, AT2G31850, AT2G42180, AT3G21210, AT3G49440, AT2G13230, AT5G66310, GDC1, ABCB12, AT2G16520, MYC2, AT5G49900, AT3G29800, ATRER1C1, AT4G10680, AT3G44620, AT3G13910, AT3G13010, AT3G19680,
AT4G19520, AT4G26095, AT5G11020, AT1G61710, AT5G27850, AT1G26450, AT1G72810, MES10, AT3G09160, MAP65-1, AT3G17770, KCS10, AT2G33190, AT1G70110, AT5G02940, NAC010, AT5G57340, GID1C, AT3G30712, AT4G01960, CID4, AT2G39650, AT5G45780, AT1G48400, AT1G68700,
AT1G52810, AT2G05360, AT5G58750, KIWI, CMPG1, ANL2, NHD1, CYP76G1, AT5G56810, SNL5, AT4G35710, AT5G45240, FAH1, AT5G42930, AT5G47590, AT3G16680, AT1G61830, PUT2, AT5G44950, AT2G01023, AT5G11830, RPL24A, AT2G16290, AT3G18840, AT5G25530,
GILP, AT1G30880, GPAT1, AT5G13250, FRD3, AT2G06230, MES17, AGL51, AT1G53290, AT5G01445, AT2G15740, AT5G03495, ROPGEF8, AT1G56300, ABCC11, PHOS32, AT1G66130, BLH3, AT4G06540, CPSF30, MIR157b, AT4G35680, AT2G03500, AT2G04080, AT1G05785,
WRKY58, AT4G04100, AT5G04800, AT4G08135, Phox3, ELM1, AT4G16045, AT1G12600, AT5G04780, RSZ21, AT5G65920, AT2G16810, AT1G44191, AT5G37490, AT5G25560, AT5G58160, AT1G22660, AT2G31940, AT5G28210, OTP80, AT1G72460, AT2G36700, GSTU2, HT1, AT4G38495,
AT3G46720, TPR13, OHP, SK42, AT2G37800, MEE16, AT5G53135, AT1G67520, AT1G20180, RAT5, CRK36, WRKY9, CYP71B31, MPL1, CAX5, SAMBA, AT4G02250, AT3G44940, NAKR3, HDG1, AT3G53590, AT2G10790, NIA1, AT2G12170, AT4G25260,
AT5G19190, HCF106, AT1G53690, AT5G48385, PGK, AT1G68552, AT1G14120, UMAMIT34, YSL2, AT3G61290, AT4G12760, AT1G72141, UNE10, AT1G11440, AT4G21700, AT5G52880, ASG2, AT3G58400, XYP1, PUB19, AT1G53010, MFDX2, AT3G59300, AT3G55700, SK10,
AtIPCS1, ABCG35, AT5G18350, AT4G27435, APY2, PAD3, AT3G20690, AT1G66810, TPPF, AtNug2, AT1G64830, AT4G03113, AT2G29060, MRLK, AT3G33058, BT1, AT1G64295, AT1G11925, AT5G60700, PYL13, AT1G28327, NPGR2, STP4, TRE1, AT3G07522,
PGSIP6, SRP2, PLA2-GAMMA, AT1G24420, AT4G34760, AT2G21550, SLAH2, AT2G02290, AT1G48980, AT4G12690, AT3G44717, AT2G13590, AT1G36790, AT3G02770, AT5G25102, NAP1;4, AT1G10140, AT3G23300, AT1G17400, AT4G05260, AT4G20290, AT5G66658, AT3G51890, AT3G42800, AT1G53100,
AT1G68940, AT1G50120, BOR5, AT3G03670, AT5G41612, SP1L2, TTL1, AT1G13920, A/N-InvF, AT1G55035, AT3G21080, WAK4, TRX1, AT5G04267, AT3G51340, AT3G50376, RLP1, AT4G06594, OEP80, AT5G39532, STP11, AT2G23348, AT2G45300, AGC2-1, AT1G50330,
AT4G18250, LON3, AT1G60320, AT2G25310, AT3G23190, AT3G52320, AT4G07950, AT4G34790, ACHT3, AT3G09130, AT2G23945, AT2G38150, KCS19, AT1G33740, AT2G17920, AT2G44330, AT3G05155, AT2G44000, TRFL9, AT1G17340, ZAT6, TBL3, AT3G01319, AT3G61310, OLEO3,
NIP6;1, AT2G12610, AT2G16420, CYP735A1, VPS11, AT1G33030, AT3G56280, AT5G14020, AT3G22700, AT1G62500, PAP14, EC1.4, AT4G12000, AT5G23520, AT3G29156, IGMT5, AT1G45063, AT3G29340, AT4G13620, AT3G26470, AT3G62570, BHLH100, AT5G46560, AT5G43450, NSP3,
AT5G57480, MSL6, AGL50, AT3G58720, AT5G47070, ETR2, AT1G26680, RWA4, AT5G20181, AT2G44140, AT3G56880, AT5G61750, RRA1, AT4G00750, PRXCA, AT1G30760, ATPP2-B3, AT3G24200, FU, AT1G44760, CYP96A9, AT1G61095, PUB15, PLDGAMMA2, AT2G33710,
AT4G03290, RECA2, AT1G14970, AT5G44300, AT5G01390, AT5G05025, SRO2, AT1G47265, AT5G03430, AT5G37450, NPC5, AT1G04457, CYP81D6, AT2G29620, AT4G08850, AT2G34360, RHS13, AT1G77095, AT5G39520, AT1G32160, RFR1, AT1G34570, AT4G00780, AT5G66070, UGT71C2,
AT3G61690, CESA10, DRP4A, AT4G37820, AT4G05053, AT5G26760, AT5G38810, AT4G14100, AT1G67865, AT1G53560, AT2G24390, NDA2, SMC6A, AT2G16220, AT5G41640, AT3G32925, CPNIFS, AAE15, AT1G72140, RHS12, PHB, BLOS2, AT1G52540, AT3G11300, AT1G21220,
UPS4, ZIP5, CYP86A8, RIP3, BLT, AT5G33415, AT5G01710, BR6OX1, PHT2;1, AT5G39460, AT1G59453, JAC1, OBP2, AT2G36550, AT1G20750, AT3G06070, AT1G31550, GS2, PDK1, AT2G31800, NAC097, DOF2.4, AT3G61330, AT5G05640, FAF3,
AT2G07550, AT4G24860, AT4G14103, AT3G57440, AT5G24890, AT5G07850, AT4G31020, AT2G01372, PAL1, AT4G25620, AT3G47400, LARP6c, CPK24, AT5G35631, PAP25, IAA14, AT1G37113, AT5G63390, HVA22J, AT2G18370, AT2G39850, AT3G54520, AT1G64620, AT4G09130, AT4G39810,
AT5G38393, BGLU24, AT5G40470, RPN10, AT5G34835, AT4G27700, AT3G09630, AT5G16100, AT4G34380, AT1G49180, AT3G46650, AT5G15910, DRP4D, RTL1, EIF3G1, AT4G17410, TPPJ, CYP705A16, AT4G39610, AT3G26490, AT5G54480, AT3G01890, AT3G56330, AT3G42545, SHV2,
ABCA2, AT4G15260, AT1G64255, AT1G56310, AT2G26511, BAP2, RABE1c, RIP5, AT1G26720, AT2G18560, AT2G28605, RLT2, AT1G62090, PRA1.B3, AT3G61035, AT2G33320, AT5G27460, UPL6, AT2G14860, AT2G06920, COW1, AT1G27860, AT3G30745, TOP1ALPHA, AT1G09390,
AT1G76800, AT3G32043, ACX1, AT4G14368, AT3G30749, AT3G46070, AT1G53070, HB-1, AT4G01030, AT3G14172, AT5G15140, CHX15, AT2G39000, AT4G01380, AT1G12470, LHCB3, CYP705A9, TOPP6, AT2G44770, AT2G24080, bZIP3, AT2G15830, AT2G46170, AT3G20510, AT5G33441,
AT2G04290, AT4G19800, AT1G62870, PHV, AT4G04690, ICK1, AT2G30115, AT4G31320, AT2G26135, SPL7, AT4G36080, AT1G34750, AT5G10660, AT2G24280, AT3G48770, AT3G05741, AT4G18030, AT1G23510, AT5G07650, AT1G26610, AT1G47625, SK16, AT5G55840, SUVH6, AT4G13680,
AT1G01660, SUV2, AT4G33370, AT5G28280, AT1G76705, CWINV5, LSH4, AT5G53020, AT5G35341, AT4G06601, AT3G62850, BUG22, AT3G45390, AT4G04750, AT4G01130, HAC5, TPS4, GR1, AKN2, AT2G22270, OCT5, AT2G30300, AT5G42203, AT3G30790, AT4G30400,
AT5G37650, AT1G50680, AT5G65290, AT5G54420, CYP96A11, TPS10, AT1G50050, ARK3, AT1G70250, TIM50, AT3G55690, BRG1, AT1G23149, CPK18, AT4G15050, AT4G00840, AT1G30020, AT2G05320, AGL86, AT3G13500, NATA1, AT2G17442, AT4G35985, AT4G32440, CLE10,
MIR406, RLP3, SNAP33, NLA, CYP709B2, AT3G13800, AVP1, AT3G46860, CYP82C4, rps15ae, AT1G28660, AT2G01920, AT4G18000, UMAMIT14, AT2G31690, AT4G06546, AT1G17850, AT3G24640, AT3G13845, AT3G48450, AT3G03570, VPS24.2, AT5G56430, MSR1, AT4G26280,
EMB2756, AT1G73340, AGD1, AT1G71350, DML2, AT3G30813, AT1G13610, AT1G52415, AT2G26750, AT3G27860, ORP1A, AT4G35670, AT4G00560, IAA18, TPX2, CYP705A8, AT3G30440, AT1G65090, CYP81D2, PAP1, LTP6, AT1G51000, PRA7, AT4G03566, FTM1,
MFP1, AT1G32700, AT5G39785, AT5G65925, AT1G43883, AT4G20450, AT5G36270, RLP5, AT2G23300, AT1G54070, VHA-A, AT5G26330, AT5G35760, scpl38, emb2204, AT1G53330, AT4G03364, LTI78, AT1G30910, AL1, AT1G49390, AT5G43120, AT1G32740, AT5G57770, AT3G09450,
AT5G64343, MIR173, AT5G55400, CHX20, AT5G63130, AT4G40070, AT3G07530, AT1G53810, AT3G32150, AT2G18780, AT5G12920, AT1G07705, AT5G46200, SHP1, AT1G26290, LOG4, TRFL4, AT4G04260, PAM68, MYB7, AT4G14610, CYP705A1, AT4G08076, RTFL15, AT3G28610,
AT3G47040, PSBY, AT5G28690, ARF16, AT1G75090, AT2G25185, MBD7, AT2G27080, AT1G69840, AT2G01630, PGR7, AT4G29560, arpc2b, AT1G56090, WOX2, AT5G22930, RVE2, AT1G14250, AT3G04270, PHT1;4, MYB19, AT5G38440, GDH3, AT1G73160, AT3G54040,
AT5G38383, TRM4, AT4G13040, AT5G45120, EXO70G1, AT4G32620, AT1G32890, AT5G46105, AT1G62310, RCAR1, AT1G10350, ATI1, HMA2

Transcription factor: NAC045 (AT3G03200)
